microRNA: cfa-miR-140
Species: Canis lupus familiaris
Database: miRDB v6.0
Method: targets predicted by MirTarget, scored from 50 to 100; a score above 80 is most likely real

Predicted targets, score 80 to 90 (43):
DCUN1D2, PLEKHM3, GRIK2, MOBP, PLCL1, TLCD3A, SVOP, WNK1, APCDD1, LFNG, RC3H2, PTAR1, RBM12, RTN2, ITGA6, RGS4, ADAMTS5, MARCKSL1, IZUMO3, TEF, FBXO33, AGFG2, SETD1A, FMNL3, ACBD5,
ADGRL1, KDM2A, KLHL14, ZFYVE26, PLEKHA2, HELLS, SLITRK4, PLXDC2, KLHL40, PSAT1, SF3B5, CLEC16A, SRSF6, PLAC8A, VKORC1L1, NOVA1, DENND4C, EPHB1

Predicted targets, score 90 to 100 (24):
ADAMTS6 ADGRL2 ANKRD49 ARHGAP12 ARHGAP5 BHLHE40 BICC1 DNAJB4 DOCK9 ELMO1 ESCO1 FLVCR2 GRHL2 HMG20A IRF2 MIA3 MICU1 NOLC1 NR2C2 PPARGC1B PPFIA2 RAI14 REV3L RRAS2

Transcript models since retired from RefSeq, score 80 or more (118):
XM_014118218, XM_005619471, XM_539059, XM_005623018, XM_005627034, XM_005621067, XM_014106302, XM_005629998, XM_014106304, XM_014114406, XM_014121144, XM_014121602, XM_014121145, XM_014108342, XM_005623955, XM_014121043, XM_014108334, XM_014121143, XM_537472, XM_014108877, XM_014106311, XM_014108724, XM_014114399, XM_005631271, XM_014118027,
XM_014108722, XM_014114415, XM_014114403, XM_005627037, XM_005617844, XM_014112812, XM_014108327, XM_005627039, XM_014111163, XM_014108339, XM_014106315, XM_005622925, XM_005622924, XM_846157, XM_014114396, XM_014114395, XM_014114405, XM_014114393, XM_014106303, XM_005623015, XM_014108345, XM_014121983, XM_005634968, XM_014106301, XM_005616980,
XM_014108330, XM_005641848, XM_014119948, XM_014114416, XM_014106305, XM_014114401, XM_014108333, XM_014106309, XM_844487, XM_014107430, XM_014118899, XM_014122728, XM_005626666, XM_014106310, XM_014112881, XM_014121146, XM_014118028, XM_850141, XM_014108721, XM_546085, XM_014108331, XM_014121543, XM_005637356, XM_003434122, XM_014112814,
XM_005623479, XM_014106307, XM_014108332, XM_014110960, XM_014106308, XM_005639913, XM_850280, XM_014114397, XM_005627035, XM_014108340, XM_014119051, XM_014114400, XM_014108329, XM_005623314, XM_014108328, XM_014106312, XM_546965, XM_014114407, XM_005617441, XM_014106306, XM_014117495, XM_014108325, XM_005641892, XM_014109092, XM_005626172,
XM_014114402, XM_005623688, XM_014108326, XM_014111010, XM_014106314, XM_014106444, XM_005637551, XM_014115834, XM_014108335, XM_014114394, XM_005631412, XM_005616979, XM_014121142, XM_544112, XM_014117787, XM_014114398, XM_014112880, XM_014118217
